Transcription factor: ZNF668 (zinc finger protein 668)
Species: Homo sapiens
Database: ChEA3 tissue library, lung
Content: genes co-expressed with the factor in samples of this tissue

Co-expressed genes (300):
DOHH, NCDN, PHF23, RNF25, VPS18, KCTD17, GPS1, NOC4L, DDX49, TBL3, KCTD5, RIN1, ZC3H3, PPP4C, C1orf122, RIC8A, CPTP, CTU2, MUL1, SNAPC2, RNF126, ENDOG, MAP2K2, PFN1, BRAT1,
PLOD3, RANGAP1, CDC34, E4F1, MLF2, TRIM62, C1orf216, SLC25A1, MAD1L1, FBXL6, ZNF408, USP5, WDR46, CCDC85B, SCYL1, ARMC6, HGS, TARBP2, RAB35, REEP4, MLST8, TRMT61A, DVL2, RHBDD3, TMEM115,
DBN1, RAVER1, DRAP1, PANK4, HPS6, SGTA, SLC25A11, CCDC51, DHX34, AEN, FASTK, ZNF79, XKR8, VARS1, RRP9, FJX1, WRAP53, NDOR1, ANTKMT, SEC13, TOE1, PTDSS2, MUS81, SPATA2L, ZNF628,
FZD2, SDF4, SIRT6, AFG2B, SPHK2, RPUSD1, MKRN2, SLC25A22, YKT6, MIIP, ATAD3A, THAP4, STUB1, BCAR1, FSCN1, KLF16, VCP, FASTKD4, BYSL, ZNF646, HROB, SNRPA, HSF1, PUF60, ESS2,
DAPK3, PPP2R5D, AKT1S1, CHMP1A, ALYREF, ZMYND19, SRM, MAPK7, ZBTB17, ARMC5, FZR1, TPRA1, KAZALD1, NUDT18, KLC2, CCDC71, SSNA1, ELK1, LIN37, EIF5A, GPATCH3, TMEM250, TRPC4AP, SF3B4, ZNF653,
TEX22, ADRM1, TMUB1, ZNF777, REXO4, LRRC42, GAPDH, HARS1, PUSL1, CHPF2, P3H3, CLPTM1, SLC35B2, TAF6L, IFRD2, PIAS4, IMPDH1, PDF, MTX1, H2AX, RCE1, PPP1CA, GPR176, DOLK, CCDC137,
DAXX, APEH, PRKAG1, HACL2, CCDC86, CLTA, MAPK12, WNT5B, ZNF282, TSR3, SND1, DHX16, RRP36, SART1, EMD, BAK1, ADAMTSL5, ADAT3, NRBP1, C11orf24, PPAN-P2RY11, RNF26, CEND1, HNRNPAB, PPAN,
VAC14, MARCHF4, SHC1, PTGES2, IPO13, KEAP1, TPD52L2, EMC8, FPGS, CBARP, HOMER3, LOXL2, SNPH, AKR7A2, CTB-50L17.10, PPP1R14B, PFDN6, ANO10, YARS2, DHX30, C2orf42, PLPPR2, CSNK1G2, PKMYT1, MAP6D1,
STX10, RRS1, FANCG, EHD1, GRWD1, CDK5, SRSF9, CHAC1, ISOC2, YDJC, SMPD4, GSS, BAX, DDA1, GYS1, IGHMBP2, PYCR3, GMPPA, AF131216.1, UQCRC1, KIF22, TPM2, INTS5, ERI3, TSSC4,
DHDDS, EVA1B, PPP1R18, FARSA, TWF2, ADISSP, POLRMT, SYDE1, FIZ1, H2AC25, MRPL12, LARS2, UBE2S, B3GAT3, TMEM201, PFKP, SEC61A1, TRIM11, NOC2L, CD2BP2, KIFC1, SF3A2, TSLIG3A, CLEC11A, TUBB3,
SLC61A1, B4GALT7, TAF5, SLC66A1, ZNF775, SH3BP5L, SIGMAR1, FOXL1, TSACC, TMEM187, PREB, ACTN1, TMEM203, GPC1, UBALD1, KLHL17, TEDC2, AURKAIP1, ZNF622, CCDC61, NOP2, AP2A1, GLI4, RAB11FIP5, PIK3R2,
COTL1, CTPS1, FOXD1, TUBG1, CBX8, TIGD5, AJM1, GFER, SAMM50, PRELID1, JOSD2, CCDC134, ABHD12, CHERP, GPKOW, RHNO1, MPG, TAF6, NUBP2, POLH, TOR1B, YARS1, STIP1, EIPR1, SLC38A12
